glial cell differentiation
Xenopus tropicalis, Gene Ontology annotations

The process in which a relatively unspecialized cell acquires the specialized features of a glial cell.

Identifier: GO:0010001
Synonyms: glia cell differentiation; neuroglia differentiation
Parent terms: is a cell differentiation; part of gliogenesis
Child terms with annotated genes: Schwann cell differentiation (3); glial cell fate commitment (1); glial cell development (8); oligodendrocyte differentiation (8); radial glial cell differentiation (2)
Aspect: biological process
Evidence codes: IEA electronic annotation

Genes annotated directly (1):
- notch3 (notch 3): acts upstream of or within, IEA

Further genes annotated to more specific terms (14):
- ptprz1 (protein tyrosine phosphatase, receptor type Z1)
- adgrg6 (adhesion G protein-coupled receptor G6)
- olig2 (oligodendrocyte lineage transcription factor 2)
- myrf (myelin regulatory factor)
- plp1 (proteolipid protein 1)
- sox10 (SRY-box 10)
- sox9 (SRY-box 9)
- gpm6b (glycoprotein M6B)
- cspg5 (chondroitin sulfate proteoglycan 5)
- mettl14 (methyltransferase 14, N6-adenosine-methyltransferase non-catalytic subunit)
- tenm4 (teneurin transmembrane protein 4)
- pou2f1 (POU class 2 homeobox 1)
- prx (periaxin)
- ahnak2 (AHNAK nucleoprotein 2)
